superficial stratum of m2B
Mus musculus, Enrichr library Allen Brain Atlas

Set type: genes expressed above or below the brain average in a brain structure
Resource: http://www.brain-map.org/

Up-regulated or higher (301):
Grp A1bg A4galt Dcc Acmsd Adamtsl1 Adgrv1 Agmo Ahctf1 Ahnak Aida Akr1b1 Aldh1a1 Aldoc Ankk1 Ankrd34b Anxa1 Ap2m1 Apba1 Aqp4 Arid1b Arl10 Arrdc2 Art4 Art5
Atp6v1g1 Awat2 Bard1 C11ORF86 C15ORF48 C17ORF98 C19ORF38 C3ORF67 Cacna2d2 Cadps2 Carmil3 Casr Cast Ccdc158 Ccn1 Cd69 Cdc6 Cdca7 Cdh8 Cds2 Cfh Cftr Chaf1b Chchd1 Chrdl1
Chrm5 Chrna1 Chrna3 Chrna4 Chrna5 Chrnb3 Chtf18 Cish Clec4d Clu Clybl Cmbl Cmklr1 Cngb3 Cnr2 Cntnap4 Col11a1 Colec12 Cpne1 Crb1 Crebzf Crip1 Crybb2 CSHL1 Ctnna1
Cubn Cyth4 Daam2 Dbx1 Ddc Decr1 Dennd1b Dlk1 Dntt Dph2 Drd2 Eddm3b Eef1e1 Efcab5 Efemp1 Egfr Elovl6 Eml2 En1 En2 Eno4 Epcam Ephx3 Exosc10 F2r
Fah Fam184a Fbln1 Fbn1 Fgd6 Fgf3 Fign Foxa1 Fscn3 Fzd2 Gabrp Gch1 Get1 Gfap Gfra1 Ghr Ghsr Gjd3 Glce Glra3 Gls Gpr22 Gpr55 Gpr65 Grb10
Grn Gucy2c Haus6 Hgd Hmgcs2 Hspa13 Htr1a Icam4 Ifit1 Ifrd2 Igf2 Igfals Igsf10 Il13ra1 Il13ra2 Il31ra Il36b Il5 Il7r Ino80c Insig1 Iqcj Irf8 Irx2 Isl2
Kank4 Kbtbd2 Kcnd3 Kctd21 Klhl1 Lbh Lclat1 Ldoc1 Lipt1 Lix1 LOC102723899 LOC102723903 Lrrc3b Lrrc55 Lrrc69 Lsm5 Ltbp1 Mageh1 Mapk1ip1l Mboat1 Mgam Mgp MMP23B Mpo Mr1
Mrc1 Pip Mustn1 Myl9 Myom3 Nenf Nhlh1 Nkain4 Noto Ntf3 Ntn1 Ntrk1 Ntsr1 Nupr1 Opn1mw Or4d5 Or4q3 Or52h1 Otp P2rx3 Palmd Pappa Parm1 Pate2 Pax3
Pax5 Pax7 Pbx3 Pcdhga2 Pdcd1 Pfas Pitx2 Plb1 Plpp5 Pms1 Prr11 Prr5l Ptger2 Ptger4 Ptpru Qprt Rad51c Rai14 Rbms3 Reg3a Ret Rgn Rida Rit2 Rnf135
Rraga Rreb1 Rtp2 Sardh Sdc2 Sema3f Sema6d Serpina11 Sgcd Sgcz Shcbp1 Shisa6 Slain2 Slc10a4 Slc15a3 Slc16a3 Slc17a8 Slc18a2 Slc1a4 Slc22a6 Slc25a13 Slc25a43 Slc39a4 Slc46a2 Slc6a1
Slc6a12 Slc6a13 Slc6a16 Slc6a3 Slc6a4 Smoc1 Sncg Spem1 Spmap2l Spsb2 Srfbp1 Stat6 Syce3 Syt17 Tacr3 Tbc1d4 Teddm1a Tex11 Tfpi Timcc Tm4sf20 Tmem132c Tnip3 Tnn Trappc5
Trp53i13 Trpc6 Tspan6 Ttc23l Twist2 Ubr4 Ugt1a1 Upk3a Usp42 Vash2 Vat1 Vcl Vill Vim Vipr2 Vit Vmo1 Vtn Vwce Vwf Wasf3 Wdr25 Xrcc3 Ywhaq Zbtb41
Zfp618

Down-regulated or lower (300):
Abraxas1, Acap3, Actl7a, Acvr2a, Adam11, Adamdec1, Adamts20, Adcy1, Adora1, Adrm1, Aifm3, Ambp, Ankrd35, Ap4s1, Apba2, Ar, Asxl3, Atp10a, ATP5J2-PTCD1, Bag4, Bhlhe40, C10ORF128, C19ORF67, C1ORF146, C1ORF21,
C20ORF194, C20ORF24, C2ORF69, C4ORF17, C4ORF47, C7ORF25, C8ORF46, C9ORF114, C9ORF131, Ca11, Camk1g, Camkk1, Capg, Carmil1, Cbl, Ccdc121, Ccdc57, Ccdc7a, Cd72, Cdc26, Cdk6, Cenph, Chst15, Chst8, Clock,
Cnot8, Corin, Cox18, Crls1, Crtc1, Csnk2a2, Cspp1, Ctcf, Ctsg, Ctu1, Cyb5r2, Cyrib, Cyth2, Hrh2, Dhx29, Disp3, Dlg5, Dmxl1, Dnai3, Dnmt1, Doc2a, Drc5, Dsc2, Dtwd1, Dusp18,
Dync2i1, Echdc2, Endou, Ep300, Hlf, Erc1, Esr1, Exoc4, Exoc8, Fam81a, Fbxw7, FCGR1A, Flvcr1, Fndc3b, Foxi3, Foxn4, Fras1, Fstl4, Gabra5, Gabrg3, Galnt4, Galnt9, Gatc, Gcc2, Gemin7,
Ggn, Gins2, Gk, Gkn1, Glipr2, Gmeb2, Gng10, Golga1, Golga2, Golga7b, Gon4l, Gpbp1l1, Grm7, Gstm5, Gtpbp1, Habp2, Hars2, Hcn1, Hdhd5, Hebp2, Helz, Hif1an, Hira, Hivep2, Hivep3,
Hpgds, Hsf1, Hus1b, Hyal2, Il18rap, Il21r, Il7, Imp4, Ints11, Ints5, Iqcg, Irf4, Irs2, Isg20l2, Itpa, Jakmip2, Jpt2, Jrk, Jund, Kctd17, Klf9, Klk10, Knl1, Krt12, Lbr,
Lhx6, Limk1, Lmnb1, Lpp, Lrp8, Lrriq1, Ly96, Mafb, Mageb5, Map3k5, Mapk14, Mdga2, Metap1, Mga, Mindy3, Mphosph10, Mphosph8, Msgn1, Msl2, Mstn, Mtmr3, Mtnr1b, Mtus2, Myh9, Naa20,
Nab1, Ndc80, Nek3, Nek7, Nfkbiz, Npr1, Nptx1, Npvf, Npy2r, Nudt22, Nup107, Nup85, Odad2, Odad3, Orc2, Osbpl6, Otof, Pcdh7, Pcdha7, Pcnx2, Phf6, Pik3cb, Pkp2, Pkp3, Plch2,
Plpbp, Polr2e, Polr2g, Pop5, Ppdpf, Ppp1r42, Ppp3ca, Pramel13, Prdm10, Prdm16, Prkcq, Psmd8, Ptch1, Ptpn3, Ptprr, Pus3, Qtrt2, Rapgef2, Rbfox1, Rbm44, Rbmx, Reln, Retreg3, Rexo1, Rfc5,
Rgs4, Rnf20, Rnft1, Rps6ka2, Rtl5, Sdf2l1, Sec24d, Sema3a, Sephs2, Serpinb7, Serpinc1, Sf3b1, Sh3gl1, Ska1, Slc10a5, Slc12a9, Slc17a7, Gda, Slco1c1, Slco5a1, Smg5, Smox, Smyd5, Sorbs1, Spag6,
Spock1, Srsf4, Ss18, Stim2, Stxbp5, Stxbp5l, Svil, Taf12, Tbc1d22b, Tbk1, Tbp, Tbpl2, Tbx4, Tesc, Tg, Tm2d2, Tmem131, Tmem198, Tmem215, Tnfaip8, Tnfrsf25, Tnfsf8, Tomm34, Tpp2, Tprg1,
Triap1, Trim11, Trim8, Trip6, Tsen34, Twist1, Uhrf2, Usp2, Usp3, Vegfc, Wdr54, Wdr82, Xkr8, Xylt2, Yipf3, Zbtb16, Zbtb8a, Zcchc3, Zfp280d, Zfp451, Zfp503, Zfp580, Zfp609, Zmat4, ZNF469
